# Smc5-Smc6 complex

Organism: Candida dubliniensis CD36
Source: Gene Ontology annotations
Aspect: cellular component
Evidence codes: IEA electronic annotation

A conserved complex that contains a heterodimer of SMC proteins (Smc5p and Smc6p, or homologs thereof) and several other proteins, and is involved in DNA repair and maintaining cell cycle arrest following DNA damage. In S. cerevisiae, this is an octameric complex called Mms21-Smc5-Smc6 complex, with at least five of its subunits conserved in fission yeast and humans.

Genes annotated directly (1):
- CD36_54400 (uncharacterized protein): part of, IEA

Identifier: GO:0030915
Parent terms: is a SUMO ligase complex; part of condensed chromosome
